mitochondrial NAD transmembrane transport
Macaca mulatta, Gene Ontology annotations

The process in which NAD is transported across a mitochondrial membrane, into or out of the mitochondrion.

Identifier: GO:1990549
Parent terms: is a NAD transmembrane transport
Aspect: biological process
Evidence codes: IBA biological aspect of ancestor; IEA electronic annotation

Genes annotated directly (2):
- SLC25A52 (solute carrier family 25 member 52): involved in, IBA; IEA
- SLC25A51 (solute carrier family 25 member 51): involved in, IBA; IEA
